Transcription factor: HLF (HLF transcription factor, PAR bZIP family member)
Species: Homo sapiens
Database: ChEA3 tissue library, cervix
Content: genes co-expressed with the factor in samples of this tissue

Co-expressed genes (300):
CD177 LRRC37A15P AC027682.1 KIAA0040 RP11-23J9.6 AC009120.3 NBEAP3 ZP3RP TM4SF18 IGKV1-6 RASA4CP SVIL2P XXBAC-BPG181B23.6 RP11-17M15.2 OR7E13P CTD-2666L21.1 ENPP7P1 RASA4DP ANKFN1 RP11-453E17.3 KRT8P46 RP4-777O23.3 GS1-259H13.13 RP13-33H18.1 MRPS31P4
PFN1P6 BTNL10P AP003419.11 CSNK2A3 RP11-69H7.2 KRTAP5-2 RP3-465N24.5 DUXAP8 AC144568.4 FER1L6 IGHE MS4A15 AC018804.6 RP11-204M4.2 CALCB SUGT1P1 CALML3 TEX21P SLC38A3 FAM90A1 IFITM4P AF011889.5 LRCOL1 THBS4 C16orf46
STAB2 RNY4P13 PDE4DIPP4 IGKJ3 RP11-986G18.3 FAM91A3P TUNAR CR392000.1 FAM86FP PTCHD3P1 RP11-123K3.4 RP13-726E6.2 GOLGA8M IGHD UBE2Q2P16 NRXN1 RP11-1223D19.2 TSSK1B RP11-231C14.6 VWFP1 SIGLEC17P SYT14P1 RP11-206L10.8 NT5C1B RP3-454G6.2
CTD-2207L17.1 GPR55 UGT2B7 RP11-475I24.9 OR51B5 FEZF2 RP11-506K19.1 ADAD2 AC213203.1 ADGRF5 TMC3 CKS1BP7 PKD1L3 MIPEPP3 PFN1P8 SAA2-SAA4 AC012501.3 HMGB1P35 RP11-236F9.2 MYBPC1 IDSP1 SPDYE18 FAM3D INHCAP GRIFIN
SIGLEC6 RP11-96C23.11 LINC03124 RP11-382B18.5 C3orf85 TMEM61 FAM238A PARP4P3 ALDH3B2 DSG1 HCG22 C1QTNF3-AMACR SIGLEC22P TMEM191B LDC1P CTD-2313N18.7 CEACAM20 CD27 PDZK1P1 SAA1 ENPP7P2 RP11-141C7.2 ERLEC1P1 RP4-809F18.1 RFLNA
CRNN RP11-369J21.13 RP11-613H2.1 CYP4F25P PGBD4P3 KRTDAP MUCL3 MTTP IGKV1D-13 TEX12 RAB44 SPTLC1P1 ADAM20P1 GLUD1P2 LINC02572 NRN1L TPTE2 YWHAEP7 PRSS51 RP11-574E24.3 ADH1C AC131097.4 AL365273.1 CSPG4P11 MUC3A
TRGV1 RP11-74M13.5 PRAC2 RP11-343C2.9 TMEM191A AC023908.1 IGKJ2 RPTN PFN1P3 CYP4F24P PNOC RP11-65B7.2 RP11-15B24.3 AC016582.2 OR5BT1P ABCB1 PGAM2 PFN1P4 RP11-481L19.2 LCE3D MUC22 RNF186 LAMP5 OR52V1P RP11-1036E20.7
RSU1P3 AC005779.2 PAH FIGNL2 ANTXRLP1 BMS1P21 IGKJ1 RP11-472I20.5 RP11-478C6.2 CDR1 CADM3 RPS21P4 CSPG4P5 ZNF705EP AC007283.4 RP11-403P17.5 CDRT15 GPR146 REP15 PKHD1L1 ADIRF FOXS1 CFAP99 PRSS2 AC244489.1
ZNF727 ADAMTS19 RPS3AP34 AC055876.1 GPR79P KRT78 ITLN2 RP11-166N6.3 AC096579.13 RP11-402G3.5 ULK4P3 TFF3 PFN1P10 GPAA1P1 RP11-303G3.6 RP11-182J1.14 FAM90A2P REG3A WFIKKN2 OR5BK1P TBC1D26 PPIEL SMIM10L2A MYCN NUS1P2
MRPL35P3 H3P4 CTD-2285G11.1 ACSM5P1 ACR MGAM2 AC007875.2 SMURF2P1 RP11-502M1.1 KCNK4 GUCY2C HMGN2P15 H3-7 KIZ HSD3BP5 OR2A1 VSTM2A AC004381.8 RP11-844P9.2 RP11-885B4.2 CYP4F35P RPL13 MUC5B RP11-404P21.9 RAB40AL
AC007228.8 TTC36 AP002884.2 SHISA6 LINC02881 MRPL42P4 ADH1A PLAC9 CCDC196 IGF2 AC093724.2 DEFB109D ACSM5 OR7E101P NOS2 UGT2A3 UBE2Q2P6 AC130709.1 RFPL1 GLYATL1P1 FXYD6-FXYD2 RP11-343C2.7 BP-2171C21.2 DES CCDC179
RP11-848P1.9 ZNF705A RP11-522B15.6 RP11-262H14.11 RP11-433C9.3 TRBV27 BMS1P7 RP11-505K9.4 CLDN34 TDH DEFB109A CA3 ACSM1 RTL1 RP11-508N22.9 DEFB109B CFAP47 SCGB2A2 RP11-58C22.1 PTP4A1P6 CILP RP11-266K4.1 CTD-2547E10.6 PPP1R2P2 GJB4
